microRNA set: neurofilament bundle assembly (GO:0033693)
Species: Mus musculus
Database: miEAA, GO Annotations indirect mature

microRNAs (2):
mmu-miR-17-5p, mmu-miR-223-3p
